# extrahepatic cholestasis

Organism: Drosophila melanogaster
Source: Alliance of Genome Resources disease annotations
Evidence codes: IEA electronic annotation

A cholestasis resulting from causes located in bile ducts outside the liver.

Associated genes (46):
- CG42269 (uncharacterized protein): marker via orthology, IEA based on Slc22a1 (Rno)
- CG11898 (uncharacterized protein): marker via orthology, IEA based on Abcc4 (Rno)
- Cyp12a5 (Cytochrome P450 12a5): marker via orthology, IEA based on Cyp27a1 (Rno)
- CG17751 (uncharacterized protein): marker via orthology, IEA based on Slc22a1 (Rno), Slc22a2 (Rno)
- ldd (lipid droplet defective): marker via orthology, IEA based on Abca1 (Rno)
- CarT (Carcinine transporter): marker via orthology, IEA based on Slc22a1 (Rno), Slc22a2 (Rno)
- CG7342 (uncharacterized protein): marker via orthology, IEA based on Slc22a1 (Rno), Slc22a2 (Rno)
- Mrp4 (Multidrug resistance protein 4): marker via orthology, IEA based on Abcc4 (Rno)
- CG6231 (uncharacterized protein): marker via orthology, IEA based on Slc22a1 (Rno), Slc22a2 (Rno)
- CG16727 (uncharacterized protein): marker via orthology, IEA based on Slc22a1 (Rno)
- Cyp12b2 (Cytochrome P450 12b2): marker via orthology, IEA based on Cyp27a1 (Rno)
- Orct (Organic cation transporter): marker via orthology, IEA based on Slc22a1 (Rno), Slc22a2 (Rno)
- Orct2 (Organic cation transporter 2): marker via orthology, IEA based on Slc22a1 (Rno), Slc22a2 (Rno)
- CG17752 (uncharacterized protein): marker via orthology, IEA based on Slc22a1 (Rno), Slc22a2 (Rno)
- CG13950 (uncharacterized protein): marker via orthology, IEA based on Lgals1 (Rno)
- CG9270 (uncharacterized protein): marker via orthology, IEA based on Abcc4 (Rno)
- CG10486 (uncharacterized protein): marker via orthology, IEA based on Slc22a1 (Rno), Slc22a2 (Rno)
- Pvr (PDGF- and VEGF-receptor related): implicated via orthology, IEA based on Pdgfrb (Rno)
- Cyp49a1 (Cytochrome P450 49a1): marker via orthology, IEA based on Cyp27a1 (Rno)
- Cyp12e1 (Cytochrome P450 12e1): marker via orthology, IEA based on Cyp27a1 (Rno)
- Cftr (CF transmembrane conductance regulator): marker via orthology, IEA based on Abcc4 (Rno)
- rdog (red dog mine): marker via orthology, IEA based on Abcc4 (Rno)
- Cyp12a4 (Cytochrome P450 12a4): marker via orthology, IEA based on Cyp27a1 (Rno)
- cnc (cap-n-collar): marker via orthology, IEA based on Nfe2l2 (Rno)
- CG6126 (uncharacterized protein): marker via orthology, IEA based on Slc22a1 (Rno), Slc22a2 (Rno)
- CG14857 (uncharacterized protein): marker via orthology, IEA based on Slc22a1 (Rno), Slc22a2 (Rno)
- Cyp12d1-p (Cytochrome P450 12d1 proximal): marker via orthology, IEA based on Cyp27a1 (Rno)
- CG5592 (uncharacterized protein): marker via orthology, IEA based on Slc22a1 (Rno), Slc22a2 (Rno)
- CG14855 (uncharacterized protein): marker via orthology, IEA based on Slc22a1 (Rno)
- Mrp5 (Multidrug resistance protein 5): marker via orthology, IEA based on Abcc4 (Rno)
- l(2)03659 (lethal (2) 03659): marker via orthology, IEA based on Abcc4 (Rno)
- Cyp12d1-d (Cytochrome P450 12d1 distal): marker via orthology, IEA based on Cyp27a1 (Rno)
- CG8654 (uncharacterized protein): marker via orthology, IEA based on Slc22a1 (Rno)
- AstC-R2 (Allatostatin C receptor 2): marker via orthology, IEA based on Oprm1 (Rno)
- CG10505 (uncharacterized protein): marker via orthology, IEA based on Abcc4 (Rno)
- sad (shadow): marker via orthology, IEA based on Cyp27a1 (Rno)
- CG14856 (uncharacterized protein): marker via orthology, IEA based on Slc22a1 (Rno), Slc22a2 (Rno)
- CG31792 (uncharacterized protein): marker via orthology, IEA based on Abcc4 (Rno)
- Cyp301a1 (Cytochrome P450 301a1): marker via orthology, IEA based on Cyp27a1 (Rno)
- CG7627 (uncharacterized protein): marker via orthology, IEA based on Abcc4 (Rno)
- CG7333 (uncharacterized protein): marker via orthology, IEA based on Slc22a2 (Rno)
- CG31793 (uncharacterized protein): marker via orthology, IEA based on Abcc4 (Rno)
- Balat (Beta-alanine transporter): marker via orthology, IEA based on Slc22a1 (Rno), Slc22a2 (Rno)
- CG7084 (uncharacterized protein): marker via orthology, IEA based on Slc22a1 (Rno), Slc22a2 (Rno)
- Cyp12c1 (Cytochrome P450 12c1): marker via orthology, IEA based on Cyp27a1 (Rno)
- Hmgs (HMG Coenzyme A synthase): marker via orthology, IEA based on Hmgcs2 (Rno)

Identifier: DOID:13619
Synonyms: extrahepatic bile duct obstruction; extrahepatic biliary stasis; extrahepatic obstructive biliary disease
Parent terms: is a cholestasis
